thyroid hormone receptor binding
Homo sapiens, miEAA, miRPathDB GO Molecular function mature

microRNAs (1):
- hsa-miR-205-5p
